Cell type: Neural crest cell, Intestine
Species: Homo sapiens
Database: CellMarker 2.0
Cell Ontology: CL:0011012
Papers: Whole-genome analysis of noncoding genetic variations identifies multiscale regulatory element perturbations associated with Hirschsprung disease. Genome research 2020 (PMID 32948616)
Tissue: Intestine
Condition: normal

Marker genes (1):
- TFAP2B (transcription factor AP-2 beta): experiment (PMID 32948616)
